spectrin
Danio rerio, Gene Ontology annotations

Membrane associated dimeric protein (240 and 220 kDa) of erythrocytes. Forms a complex with ankyrin, actin and probably other components of the membrane cytoskeleton, so that there is a mesh of proteins underlying the plasma membrane, potentially restricting the lateral mobility of integral proteins.

Identifier: GO:0008091
Parent terms: is a protein-containing complex; part of cortical actin cytoskeleton
Aspect: cellular component
Evidence codes: IEA electronic annotation

Genes annotated directly: part of, IEA (4):
- sptbn4b (spectrin, beta, non-erythrocytic 4b)
- sptb (spectrin, beta, erythrocytic)
- sptbn2 (spectrin, beta, non-erythrocytic 2)
- sptbn1 (spectrin, beta, non-erythrocytic 1)
